Organism: Homo sapiens
Source: Enrichr library Rummagene transcription factors
Set type: gene sets mined from supplementary tables of open-access papers
Resource: https://rummagene.com/

Genes (191):
PTMA, NUP205, RBM7, ZNF483, EBP, GSE1, SEC63, DHX33, EIF4EBP2, INTS14, ZNF217, DAPK1, FADS2, USP11, LRPAP1, SKIC8, ADSS2, ATP1A2, CENPM, EMC7, NOVA2, FN3KRP, MED9, ABRAXAS2, PCBD1,
COPZ1, ANP32B, CCDC134, HMGCS1, SRSF5, SUDS3, DMAC2L, MRPS2, NOP53, TUBB2B, VPS39, KSR1, DAG1, LAMTOR2, AP3S2, ZRANB2, FANCI, TECR, MMS19, PRSS8, EIF6, VGF, LAMTOR3, LRRC40, RBBP6,
RBPJ, PAK1IP1, ATP5F1C, SLC38A2, ASRGL1, MOB1A, LTN1, SERF2, MELK, USP13, RABEPK, CHCHD1, CYP51A1, MED24, YTHDC2, UFM1, RAB10, MICAL1, EXOSC7, CHCHD4, PCCB, TAOK1, RAN, FTH1, LIPA,
SHOC2, ZHX2, HINT2, DSP, TCAF1, CARMIL1, SCAF8, ATP5F1D, CKAP2, POFUT1, NOP56, SNX18, MED29, MYO18A, UAP1, POP4, ARMCX2, PDCD4, COX4I1, ANXA6, RPS10, CHEK1, ZNF511, TRAPPC12, PPIL1,
TMED7, GRPEL2, BCAP31, SNRPD1, TMEM33, MAT2A, NAA38, MDK, PIK3C2B, MAP4K3, USP8, ACTR5, FMR1, HM13, TM9SF3, P3H1, SNRPB2, DUS3L, RTN4, NUP85, RPL21, DERA, OGDH, ATG7, HDGFL3,
IPO11, PRKDC, ATP2A2, NAA30, SEC61A1, UBR4, MRPS30, LYAR, MRPS27, ZFAND6, PFN2, NUDT16L1, GSTM2, DR1, TRIP11, RBM15B, RNF113A, HDHD2, UTP20, LGALS3BP, GLTP, WDR5, PSAP, FGF2, R3HDM1,
GINS3, MARCKSL1, TMED7-TICAM2, SLIRP, FAM32A, SDHA, SAE1, BRK1, MPHOSPH6, HMMR, CHML, CHCHD3, PPIL2, ACO2, SEMA3A, HNRNPK, CMC2, NAA50, POLR2K, PIP4K2A, PIAS2, SYAP1, RALBP1, ADAM12, RNF181,
CHD4, GRK2, NUDT21, RPF2, DOCK7, CWC27, MRPL22, HUWE1, MIF, HDAC7, PGLS, MYO5C, SSU72, TMED8, NCOA5, SSR1

Set: PMC5840266-41598 2018 22384 MOESM13 ESM.xlsx-RNF181 KD significant-Unnamed 23 AR
Study: PMC5840266
